Set: GOMF_MOLECULAR_FUNCTION_ACTIVATOR_ACTIVITY
Species: Mus musculus
Database: MSigDB 2026.2.Mm, GO molecular function
Description: molecular function activator activity
Exact source: GO:0140677

Members (1263):
1700006A11Rik, a, Abcc9, Abhd5, Abi1, Abl1, Abl2, Abr, Acap1, Acap2, Acap3, Acbd6, Ace2, Acrbp, Acsl1, Actn2, Acvr2b, Adap1, Adap2, Adcyap1, Adgrb3, Adipoq, Adm, Adm2, Adrm1,
Adrm1b, Afap1l2, Agap1, Agap2, Agap3, Agfg1, Agfg2, Agrn, Agrp, Agt, Ahsa1, Ahsa2, AI182371, Aim2, Aimp1, Ajuba, Akap9, Akt1, Akt2, Alk, Alkal1, Alkal2, Alkbh1, Alox5ap, Als2,
Ambn, Ambra1, Amelx, Amh, Ang, Ang2, Ang4, Ang5, Ang6, Angpt1, Angpt2, Angpt4, Angptl3, Angptl8, Ank2, Ank3, Apaf1, Apela, Aph1a, Aph1b, Aph1c, Apln, Apoa1, Apoa2, Apoa4,
Apoa5, Apob, Apobec1, Apoc2, Apoe, Apoh, App, Arap1, Arap2, Arap3, Areg, Arf1, Arf4, Arfgap1, Arfgap2, Arfgap3, Arhgap1, Arhgap10, Arhgap11a, Arhgap12, Arhgap15, Arhgap17, Arhgap18, Arhgap19, Arhgap20,
Arhgap21, Arhgap22, Arhgap23, Arhgap24, Arhgap25, Arhgap26, Arhgap27, Arhgap28, Arhgap29, Arhgap30, Arhgap31, Arhgap32, Arhgap33, Arhgap35, Arhgap36, Arhgap39, Arhgap4, Arhgap40, Arhgap42, Arhgap44, Arhgap45, Arhgap5, Arhgap6, Arhgap8, Arhgap9,
Arhgef1, Arhgef10l, Arhgef12, Arhgef16, Arl1, Arrb1, Artn, Asap1, Asap2, Asap3, Atg13, Atp1b1, Atp1b2, Atp1b3, Atp2a3, Atp4b, Atp6ap1, Atp6v0c, Atp6v0d1, Atp6v1a, Atp6v1d, Atp6v1e1, Aurka, Avp, Axin1,
Azin1, Azin2, B3gat3, Bad, Bag6, Bcas3, Bcl10, Bcr, Bdnf, Bglap, Bglap2, Bicra, Bmi1, Bmp10, Bmp15, Bmp2, Bmp3, Bmp4, Bmp5, Bmp6, Bmp7, Bmp8a, Bmp8b, Brpf1, Btc,
Btk, Btrc, C1qa, C1qb, C1qc, C1qtnf12, C1qtnf2, C1qtnf5, C1qtnf7, C1qtnf9, C3, C9orf72, Cab39, Cab39l, Cachd1, Cacna1s, Calca, Calcb, Calm1, Calm2, Calm3, Caprin1, Car9, Cartpt, Casp3,
Casp8, Casp8ap2, Cav1, Cavin4, Cbx8, Ccdc88a, Cck, Ccl1, Ccl11, Ccl12, Ccl17, Ccl19, Ccl2, Ccl20, Ccl21a, Ccl21b, Ccl22, Ccl24, Ccl25, Ccl26, Ccl27a, Ccl28, Ccl3, Ccl4, Ccl5,
Ccl6, Ccl7, Ccl8, Ccl9, Ccn2, Ccn3, Ccn5, Ccnb1, Ccnd1, Ccnd2, Ccnd3, Ccnk, Ccnq, Ccnt1, Ccnt2, Ccny, Ccnyl1, Cd24a, Cd274, Cd33, Cd40lg, Cd48, Cd70, Cd72, Cd80,
Cd86, Cdc20, Cdc20b, Cdc42ep2, Cdk5, Cdk5r1, Cdk5r2, Cdkn1a, Cdkn1b, Cdnf, Cer1, Cers1, Cflar, Cga, Chlsn, Chn1, Chn2, Cimap3, Cited2, Cklf, Cks1b, Cks2, Clcf1, Clec11a, Clec2d,
Clec2e, Clec2f, Clec2g, Clec2h, Clec2i, Clps, Clpsl2, Clpx, Cltrn, Clu, Cntf, Cntfr, Colec10, Coq8a, Coq9, Cort, Cox17, Cr2, Crh, Crhr2, Cripto, Crlf1, Crlf2, Csf1, Csf2,
Csf3, Ctf1, Ctf2, Ctnnb1, Ctsa, Ctsc, Ctsg, Ctsh, Cwf19l1, Cx3cl1, Cxcl1, Cxcl10, Cxcl12, Cxcl13, Cxcl14, Cxcl15, Cxcl16, Cxcl17, Cxcl2, Cxcl3, Cxcl5, Cxcl9, Cyb5b, Dab2ip, Dad1,
Dand5, Daxx, Dazap2, Dbf4, Dcp1a, Dcp1b, Ddit3, Ddost, Ddx3x, Defb14, Defb3, Defb33, Defb4, Defb5, Defb6, Defb7, Defb8, Dele1, Depdc5, Deptor, Dgkq, Dlc1, Dll1, Dll4, Dmwd,
Dnaja1, Dnaja2, Dnaja4, Dnajb1, Dnajb2, Dnajb4, Dnajb6, Dnajc10, Dnajc15, Dnajc19, Dnajc24, Dnmt3l, Dnttip1, Dock2, Dock3, Dock4, Dock5, Dock7, Dpm2, Dpm3, Dpp4, Dusp19, Ecrg4, Ect2, Eda,
Edn1, Edn2, Edn3, Eed, Eef1a1, Efna1, Efna5, Efnb2, Egf, Egfr, Elk1, Elmo1, Elmod1, Elmod2, Elp2, Emilin1, Eng, Enho, Entrep1, Epgn, Epha2, Epha7, Epo, Erbb3, Ercc5,
Ercc6, Ereg, Erfe, Esp1, Esp15, Esp16, Esp18, Esp22, Esp23, Esp24, Esp3, Esp31, Esp34, Esp36, Esp38, Esp4, Esp6, Esp8, Etaa1, Evi5, Evi5l, Exph5, F2, F2rl2, Fabp4,
Fam20a, Fam3a, Fam3b, Fam3c, Fam3d, Fam47e, Fasl, Fbln1, Fbn1, Fbn2, Fbrs, Fbxw7, Fermt2, Fgf1, Fgf10, Fgf11, Fgf12, Fgf13, Fgf14, Fgf15, Fgf16, Fgf17, Fgf18, Fgf2, Fgf20,
Fgf21, Fgf22, Fgf23, Fgf3, Fgf4, Fgf5, Fgf6, Fgf7, Fgf8, Fgf9, Fgl1, Fhl1, Flcn, Flrt2, Flrt3, Flt3l, Fn1, Fnip1, Fnta, Fntb, Fshb, Furin, Fxn, Fyn, Fzr1,
Gal, Galp, Garnl3, Gas6, Gast, Gcg, Gcn1, Gdf10, Gdf11, Gdf15, Gdf2, Gdf3, Gdf5, Gdf6, Gdf7, Gdf9, Gdi2, Gdnf, Gh, Ghr, Ghrh, Ghrl, Gip, Gipc1, Git1,
Git2, Gkn1, Gm13271, Gm13275, Gm13276, Gm13283, Gm1527, Gm28040, Gm2a, Gmip, Gna12, Gnao1, Gnaq, Gnas, Gnb1, Gnb5, Gng2, Gngt1, Gnrh1, Gpha2, Gphb5, Gpihbp1, Gpnmb, Gpr158, Gpr15lg,
Gprc5a, Gprc5b, Gprc5c, Gprc5d, Grem1, Grem2, Grm5, Grp, Grpel1, Grtp1, Gtf2f1, Gtf2h4, Guca1a, Guca1b, Guca2a, Guca2b, H2-D1, H2-K1, H2-M10.1, H2-M10.2, H2-M10.4, H2-M2, H2-M3, H2-Q1, H2-Q10,
H2-Q2, H2-Q4, H2-Q6, H2-Q7, H2-T23, H60b, H60c, Hamp, Hamp2, Hbegf, Hc, Hcrt, Hdgf, Hfe, Hgf, Hif1a, Hmga1, Hmgb1, Hmgb2, Hras, Hscb, Hsp90ab1, Hspa1a, Hspa8, Hspd1,
Hspe1-rs1, Htr2a, Htr2b, Htra1, Iapp, Icam1, Icam2, Icam4, Icam5, Icosl, Idh3g, Ifna1, Ifna11, Ifna12, Ifna13, Ifna14, Ifna15, Ifna16, Ifna2, Ifna4, Ifna5, Ifna6, Ifna7, Ifna9, Ifnab,
Ifnb1, Ifne, Ifng, Ifnk, Ifnl2, Ifnl3, Igf1, Igf2, Igfbp3, Igfbp5, Igfbp7, Igfbpl1, Igtp, Ihh, Il10, Il11, Il12a, Il12b, Il13, Il15, Il16, Il17a, Il17b, Il17c, Il17d,
Il17f, Il18, Il19, Il1a, Il1b, Il1f10, Il1rn, Il2, Il20, Il22, Il22b, Il23a, Il24, Il25, Il3, Il31, Il33, Il36a, Il36b, Il36g, Il36rn, Il4, Il5, Il6, Il6st,
Il7, Il9, Incenp, Inha, Inhba, Inhbb, Inhbc, Inhbe, Ins1, Ins2, Insl3, Insl5, Insl6, Insr, Iqgap1, Iqgap2, Iqgap3, Irgm1, Irgm2, Itga1, Itgb6, Itpripl1, Itsn1, Izumo1, Jag1,
Jag2, Jak2, Jmjd6, Jun, Kat2b, Kazald1, Kitl, Kng1, Kng2, Krtcap2, Lama1, Lama5, Lamb1, Lamc1, Lamtor3, Lars1, Lck, Lefty1, Lefty2, Lep, Lgals1, Lgals3, Lgals9, Lgi1, Lgmn,
Lhb, Lif, Lifr, Llgl1, Llgl2, Lrcol1, Lrpap1, Lrrc26, Lrrc38, Lrrc52, Lrrc55, Lrrk2, Lta, Ltb, Ltc4s, Ltf, Ltk, Ly6g6e, Lyn, Malt1, Map2k1, Map2k2, Map2k7, Map3k12, Map3k13,
Map3k20, Map3k9, Mapk8ip2, Mapre3, Mbtps2, Mdk, Mdm4, Men1, Met, Metrn, Metrnl, Mgst2, Mid1ip1, Mif, Mill1, Mill2, Mlh1, Mlst8, Mmp25, Mmrn1, Mmrn2, Mnat1, Mob1a, Mob1b, Mob2,
Mob3a, Mob3b, Mob3c, Msh2, Mstn, Mt3, Mtcp1, Mtmr9, Mtss2, Mup1, Mup20, Myo9a, Myo9b, Naa15, Naa16, Naa25, Nampt, Nanos1, Nanos2, Nanos3, Nbl1, Nbn, Ncf1, Ncf2, Ncf4,
Nckap1l, Ncor2, Ncs1, Ncstn, Ndp, Nectin2, Nectin4, Nek7, Nek9, Nenf, Nf1, Ngf, Nherf1, Nkrf, Nkx3-1, Nlrc4, Nlrp1a, Nlrp1b, Nlrp3, Nmb, Nmu, Nodal, Notch1, Noxa1, Noxo1,
Npff, Nppa, Nppb, Nppc, Nprl2, Nps, Npvf, Npy, Nrdc, Nrg1, Nrg2, Nrg3, Nrg4, Nrp1, Nrtn, Nsd3, Nsmaf, Ntf3, Ntf5, Nts, Nupr1, Nxnl1, Ocrl, Odc1, Ophn1,
Osgin1, Osm, Ostn, Oxt, P2rx7, Pak2, Park7, Parp1, Parp16, Parp6, Parp8, Pcna, Pcolce, Pcolce2, Pdcd1lg2, Pdcd5, Pde8a, Pdgfa, Pdgfb, Pdgfc, Pdgfd, Pdgfra, Pdgfrb, Pdpk1, Pdyn,
Pdzd11, Pdzk1, Pecam1, Penk, Pex12, Pf4, Pgf, Pglyrp1, Phactr4, Pik3ca, Pik3r1, Pim1, Pin1, Pin1rt1, Plaa, Plau, Plaur, Plcb1, Plcb3, Plek, Plekhg6, Pmch, Pnoc, Pold2, Polg2,
Polr2a, Pomc, Por, Ppard, Ppbp, Ppp1r15a, Ppp2r5a, Ppp2r5b, Ppp2r5c, Ppp2r5d, Ppp2r5e, Ppp4r3a, Ppp4r3b, Ppp4r3c1, Ppp4r3c2, Ppy, Prex1, Prex2, Prkag2, Prkcd, Prkce, Prkra, Prl, Prl2a1, Prl2b1,
Prl2c1, Prl2c2, Prl2c3, Prl2c5, Prl3a1, Prl3b1, Prl3c1, Prl3d1, Prl3d2, Prl3d3, Prl4a1, Prl5a1, Prl6a1, Prl7a1, Prl7a2, Prl7b1, Prl7c1, Prl7d1, Prl8a1, Prl8a2, Prl8a6, Prl8a8, Prl8a9, Prlh, Prnp,
Prr5, Prss22, Psap, Psenen, Psmc3ip, Psmd14, Psme1, Psme2, Psme3, Psme4, Pspn, Pten, Pth, Pthlh, Ptk2, Ptk2b, Ptn, Ptpa, Pttg1, Pvr, Pycard, Pyy, Qrfp, Rab29, Rab3a,
Rab3gap1, Rab4a, Rab6a, Rabep1, Rabep2, Rabgap1, Rabgap1l, Racgap1, Rack1, Rad50, Rad51ap1, Raet1d, Raet1e, Raf1, Ralbp1, Ralgapa1, Ralgapa2, Ralgapb, Ramac, Ramacl, Ranbp2, Rangap1, Rangrf, Rap1gap, Rap1gap2,
Rapgef2, Rasa1, Rasa2, Rasa3, Rasa4, Rasal1, Rasal2, Rasal3, Rasgrp3, Rbck1, Reg1, Reg2, Reg3a, Reg3b, Reg3d, Reg3g, Reln, Retn, Retnla, Retnlb, Retnlg, Rgcc, Rgs1, Rgs10, Rgs11,
Rgs12, Rgs13, Rgs14, Rgs16, Rgs17, Rgs18, Rgs19, Rgs2, Rgs20, Rgs21, Rgs3, Rgs4, Rgs5, Rgs6, Rgs7, Rgs8, Rgs9, Rheb, Rhebl1, Ric8a, Rictor, Ring1, Rln1, Rln3, Rock2,
Rp2, Rplp1, Rplp1rt, Rptor, S100a4, S100a7a, Saa3, Samd15, Sav1, Scg2, Sct, Sdhaf4, Sec14l2, Sec23a, Sec23b, Sectm1a, Sectm1b, Selplg, Sema3a, Sema3b, Sema3c, Sema3d, Sema3e, Sema3f, Sema3g,
Sema4a, Sema4b, Sema4c, Sema4d, Sema4f, Sema4g, Sema5a, Sema5b, Sema6a, Sema6b, Sema6c, Sema6d, Sema7a, Serinc1, Serinc2, Serinc5, Sfrp2, Sgsm1, Sgsm2, Sgsm3, Sh3bp1, Sh3pxd2a, Sh3pxd2b, Shh, Siglech,
Sipa1, Sipa1l1, Sipa1l2, Sipa1l3, Sirt1, Skp1, Slc27a1, Slc39a10, Slit2, Slurp1, Slx4, Smap1, Smap2, Smcr8, Smdt1, Snca, Spdya, Spp1, Spry2, Spx, Src, Srgap1, Srgap2, Srgap3, Ssbp1,
Sst, Stap1, Stard13, Stard8, Stc1, Stc2, Stim1, Sting1, Stk11, Stk3, Stk39, Strada, Stradb, Strit1, Stx4a, Stxbp5, Stxbp5l, Sumo1, Supt5, Suz12, Svbp, Syde1, Syde2, Syngap1, Tab1,
Tac1, Tac2, Tac4, Tafa1, Tafa2, Tafa3, Tafa4, Tafa5, Tagap, Tank, Taok1, Tbc1d1, Tbc1d10a, Tbc1d10b, Tbc1d10c, Tbc1d12, Tbc1d13, Tbc1d14, Tbc1d15, Tbc1d16, Tbc1d17, Tbc1d2, Tbc1d20, Tbc1d21, Tbc1d22a,
Tbc1d25, Tbc1d2b, Tbc1d30, Tbc1d4, Tbc1d5, Tbc1d7, Tbc1d8, Tbc1d8b, Tbc1d9, Tbc1d9b, Tbcd, Tbck, Tcam1, Tcl1, Tcl1b1, Tcl1b2, Tcl1b3, Tcl1b4, Tcl1b5, Tex24, Tgfa, Tgfb1, Tgfb2, Tgfb3, Tgfbr2,
Tgm2, Thpo, Thy1, Tiam2, Tifab, Timeless, Timm50, Timp1, Timp2, Tiprl, Tmem237, Tnf, Tnfrsf10b, Tnfrsf14, Tnfsf10, Tnfsf11, Tnfsf12, Tnfsf13, Tnfsf13b, Tnfsf14, Tnfsf15, Tnfsf4, Tnks1bp1, Tom1l1, Topbp1,
Tor1aip1, Tor1aip2, Tpx2, Trem2, Trh, Trib3, Trmt112, Trp53, Tsc2, Tshb, Tslp, Ube2l3, Ube2n, Ucn, Ucn2, Ucn3, Ulbp1, Usp6nl, Utp14a, Utp14b, Vac14, Vcp, Vegfa, Vegfb, Vegfc,
Vegfd, Vgf, Vip, Vrk3, Vsir, Wdr1, Wdr20, Wdr20rt, Wdr4, Wdr41, Wdr48, Wfdc21, Wnk1, Wnk3, Wnt1, Wnt10a, Wnt10b, Wnt11, Wnt16, Wnt2, Wnt2b, Wnt3, Wnt3a, Wnt4, Wnt5a,
Wnt5b, Wnt6, Wnt7a, Wnt7b, Wnt8a, Wnt8b, Wnt9a, Wnt9b, Wrnip1, Xcl1, Xrcc4, Zfp143, Zp3
